Congenital Hepatic Fibrosis
Homo sapiens, Rat Genome Database disease ontology annotations

A congenital disorder usually inherited in an autosomal recessive pattern. It affects the hepatobiliary system and the kidneys. It is characterized by liver fibrosis, portal hypertension, and renal cysts. (NCI)

Identifier: DOID:9006697
Synonyms: Congenital Fibrose Liver
Parent terms: is a liver cirrhosis; is a genetic disease
Evidence codes: EXP inferred from experiment; IAGP association of genotype and phenotype; ISO sequence orthology

Genes annotated directly (5):
- ACE (angiotensin I converting enzyme): ISO PMID:20400910
- IFNL3 (interferon lambda 3): EXP from CTD PMID:28394349
- PKHD1 (PKHD1 ciliary IPT domain containing fibrocystin/polyductin): IAGP from ClinVar; IAGP from ClinVar PMID:16133180; IAGP from ClinVar PMID:25741868; 2 more
- SOX5 (SRY-box transcription factor 5): IAGP from ClinVar
- TTC21B (tetratricopeptide repeat domain 21B): IAGP from ClinVar PMID:25741868
